Breast_Charafe-Jauffret06_1309genes
Homo sapiens, GeneSigDB

Suppl. Table 3: List of probe sets significantly differentially expressed between luminal cell lines and mesenchymal cell lines. Probe sets are ordered according to decreasing DS (discriminating score).

Tissue: Breast
Study organism: Human
Platform: affy_U133Plus2
Source paper: PMID 16288205, GeneTable31

Genes (922):
AAGAB, ABAT, ABCA12, ABCC11, ABCC4, ABCG1, ABHD11, AC005035.1, AC005544.1, AC016757.1, AC026271.3, AC040977.1, AC093323.3, AC093734.13, AC104698.1, AC114772.1, ACTA2, ACTG1, ACTN1, ACTR2, ACVR1B, ADAMTS12, ADAMTS5, ADCY6, ADD3,
ADGRE5, ADGRG1, ADIRF, ADORA2B, AF042090.2, AGPS, AGR2, AHNAK2, AIDA, AK5, AKAP12, AKR1B1, AKR1C3, AKT3, AL928654.7, ALDH3B2, ALDH4A1, ALDH6A1, ALKBH5, ALPK2, ANK3, ANKH, ANKRD22, ANKRD28, ANKRD30A,
ANLN, ANO1, ANTXR1, ANTXR2, ANXA1, ANXA2, ANXA2P2, ANXA5, ANXA9, AP1M2, AP1S2, APCDD1L, APH1A, ARAP3, ARF3, ARFGAP2, ARFGEF3, ARFIP2, ARHGAP21, ARHGAP23, ARHGAP8, ARHGEF40, ARHGEF5, ARRDC1, ARRDC4,
ARSJ, ASAP1, ASB1, ASB8, ASXL1, ATM, ATOSA, ATP10D, ATP2C2, ATP6AP1, AXL, AZGP1, B3GNT5, BACH1, BAG2, BASP1, BBIP1, BCAS1, BCAT1, BCHE, BCR, BCRP6, BDNF, BEX5, BICC1,
BICD2, BICDL1, BICDL2, BIK, BIN1, BIRC5, BLNK, BLOC1S1, BLVRB, BMAL2, BNC2, BOLA1, BSPRY, BUB1, C11orf52, C1S, C6orf132, C9orf152, CA12, CACFD1, CACNA1D, CACNB3, CADPS2, CALD1, CAMK2N1,
CAMSAP3, CAPN8, CASP1, CASZ1, CAV1, CAV2, CAVIN1, CAVIN2, CAVIN3, CBLC, CCDC50, CCDC6, CCDC82, CCDC88A, CCDC97, CD24P4, CD44, CD99, CDC20, CDC27, CDC42SE1, CDC50B, CDH1, CDH11, CDH3,
CDK6, CDKN2C, CDS1, CEACAM6, CEBPA, CENPV, CEP170P1, CERS6, CFL2, CGN, CHD2, CHMP2A, CHMP4C, CHN2, CHST2, CHST3, CHSY1, CIBAR1, CIBAR1P1, CIRBP, CKAP2L, CKMT1A, CLDN3, CLDN4, CLDN7,
CLIP2, CLMP, CLN3, CMTM3, CMTM7, CNNM4, CNOT12, CNRIP1, COG7, COL13A1, COL4A1, COL4A2, COL5A1, COL6A1, COL6A2, COL6A3, COMMD3, COP1, CORO1C, CORO2B, CPNE2, CRABP2, CRACDL, CRB3, CREB3L4,
CRIM1, CRIP2, CRNDE, CRTAP, CRYBG2, CSAD, CSRP2, CTBP2, CTNNAL1, CTNND2, CTSC, CUL4B, CXCL2, CYB561, CYB5A, CYP26B1, CYP4B1, DAAM1, DAB2, DBP, DCAF11, DCBLD2, DDI2, DDR1, DEGS2,
DENND2D, DENND5A, DEPDC1, DHRS13, DHRS4-AS1, DHX33, DIPK1A, DKK3, DLG3, DMD, DNAJA4, DNAJB4, DNAJC1, DNM1, DOCK10, DOK7, DPY19L1, DPYD, DSE, DUSP16, DZIP1, ECHDC1, EDIL3, EEIG1, EFEMP2,
EFHD1, EFNA4, EGFR, EHBP1, EHF, EIF5A2, ELAPOR1, ELAVL1, ELF3, ELK3, ELMO3, ELP5, EMILIN2, EMP2, EMP3, ENG, ENPP5, ENSA, ENTPD2, EOLA2, EPB41L2, EPB41L4A, EPB41L5, EPCAM, EPHA1,
EPHA2, EPHB3, EPPK1, EPS8L1, ERBB2, ERBB3, ERP29, ESR1, ESRP1, ESRP2, ETS1, ETV5, EVA1A, EXPH5, EXT1, EXTL2, EYA4, F11R, F2RL2, FA2H, FAAH, FAM110A, FAM171A1, FAM174B, FAM20C,
FANCF, FAS, FAT4, FBLIM1, FBN1, FBP1, FCSK, FEM1B, FER, FEZ2, FGD3, FHL1, FHOD3, FKBP4, FLAD1, FLI1, FLNC, FLRT2, FMNL2, FOSL1, FOSL2, FOXA1, FOXC1, FOXF2, FOXQ1,
FRAT2, FREM2, FSCN1, FST, FSTL1, FUT1, FXYD3, FXYD5, FZD2, FZD7, G0S2, GADD45A, GALNT2, GALNT6, GAREM1, GATA3, GET4, GFPT2, GGCT, GGT6, GID4, GJA1, GLIPR1, GLIPR2, GLIS3,
GLS, GNAI1, GNG11, GNG12, GNG2, GOLT1A, GPD1L, GPHRB, GPR157, GPR160, GPR161, GPR176, GPRC5B, GPX8, GRAMD4, GRB7, GRHL1, GRHL2, GRK5, GSDME, GSPT1, GSTO2, GSTP1, GULP1, GXYLT2,
H2AC19, H2AJ, HACD1, HAS2, HEG1, HID1, HILPDA, HIP1R, HJURP, HMGA2, HOOK1, HOOK2, HOTAIRM1, HRCT1, HRH1, HSD17B11, HTRA1, HYCC1, HYPK, ICA1, IDH2, IFI16, IFNGR2, IFT20, IGF2BP2,
IGF2BP3, IGFBP2, IGFBP6, IGFBP7, IGFBPL1, IKBIP, IL11, IL15, IL6, IL7R, ILF3, INCENP, INHBA, INHBB, INPP1, INPP5J, IPO5, IQCE, IRAK2, IRF6, IRX5, ISG20L2, ITGA1, ITGAV, ITM2C,
ITPK1, ITPRID2, ITPRIP, ITSN1, JAG1, JMJD8, JTB, JUP, KANK2, KATNAL1, KATNIP, KCTD12, KDM7A, KIAA0040, KIAA0319L, KIF3C, KIFC2, KIRREL1, KLHL28, KLHL29, KLRG2, KPNB1, KRT19, KRT23, LAD1,
LAMB1, LAMC1, LARP6, LAYN, LDHB, LHFPL6, LIMK2, LIX1L, LLGL2, LMTK3, LNX1, LOXL1, LOXL2, LPAR1, LRRK1, LSR, LTAP1, LTBP2, LUZP1, LYN, LYPD3, MACC1, MAL2, MALT1, MAML2,
MAP1B, MAP4K4, MAP7, MAP7D1, MAPRE1, MARVELD1, MARVELD2, MARVELD3, MB, MCAM, MCCC2, MCF2L, MCFD2, MCRIP2, MDFIC, MED28, MEGF9, MET, MFGE8, MGAT4A, MGMT, MID1, MINDY1, MIR29B2, MKNK2,
MLPH, MMEL1, MMP2, MPP1, MPP7, MPRIP, MPZL3, MRC2, MREG, MRFAP1L1, MRPL41, MSANTD3, MSN, MSRB3, MSX2, MTCL1, MTMR2, MUC1, MUCL1, MVP, MXRA7, MYB, MYH14, MYLIP, MYLK,
MYO1D, MYO5B, MYO5C, MYO6, NAB1, NAP1L5, NAV1, NAV3, NCAPG, NDC80, NDEL1, NEBL, NECTIN3, NECTIN4, NEXN, NHERF1, NHSL3, NID2, NME3, NMNAT2, NMT2, NNMT, NOL3, NOL7, NOL9,
NONO, NPDC1, NR2F1, NR2F6, NR3C1, NRP1, NT5E, NUP155, NUP88, OCLN, OSMR, OVOL1, OVOL2, P3H1, P3H2, P4HTM, PABPC4, PADI2, PAFAH1B1, PALM2AKAP2, PAPPA, PAQR4, PARVA, PATJ, PATZ1,
PCDH1, PCK2, PDCD4, PDE3A, PDE4A, PDE7B, PDGFA, PDGFC, PDP1, PDXDC1, PER2, PEX11B, PFAS, PFKP, PGAP2, PGAP3, PGCKA1, PHLDA1, PHLDB2, PICALM, PIK3CD, PIM1, PIP4K2C, PKP3, PLA2G12A,
PLAT, PLAU, PLCH1, PLEKHA6, PLEKHF2, PLK1, PLP2, PLXNA3, PLXNB1, PMP22, PNMA2, POGLUT3, POLR2B, POPDC3, PPCS, PPDPF, PPFIBP2, PPM1H, PPP1R16A, PPP1R18, PPP1R3D, PPP2R5A, PPP4R1, PREX1, PRKCA,
PRKD2, PRKD3, PRLR, PRNP, PRODH, PROM2, PROS1, PRR15, PRR15L, PRR16, PRRG4, PRSS12, PRSS8, PSMB2, PSMB6, PSMB9, PSMD1, PTGS2, PTPN6, PTPRG, PTPRM, PTTG1, PTX3, PWWP2B, PXDN,
PYGL, QKI, RAB11FIP4, RAB17, RAB25, RAB27B, RAB31, RAB34, RAB3D, RAB40C, RAB5B, RAB8B, RABEP2, RAI14, RALBP1, RALGPS1, RASEF, RBM47, RBMS3, REEP5, RERG, RFLNB, RFTN1, RGL2, RGS2,
RGS20, RGS4, RHBDF1, RHOB, RHOH, RHPN1, RIPOR3, RMND5B, RNF103, RNF144B, RNF145, RNF182, ROGDI, RORA, RP11-166D19.1, RP11-244H3.2, RP11-65F13.2, RP3-497J21.1, RPS6KA5, RSPH1, RTL10, RTN4, RUNX2, RUSC1, S100A14,
S100A2, S100A8, S100P, SACK1H, SACS, SCAMP2, SCYL3, SDCBP, SELENBP1, SELENOP, SEMA3A, SEMA3F, SEMA4A, SEPHS2, SEPTIN6, SERINC2, SERINC4, SERPINB1, SERPINE1, SERPINE2, SETD6, SFI1, SFPQ, SFRP1, SGCB,
SGK1, SGTB, SH2B3, SH2D3A, SH2D5, SH3GLB1, SH3KBP1, SH3YL1, SHANK2, SHOX2, SIDT1, SIGIRR, SKP2, SLC16A14, SLC16A7, SLC25A29, SLC25A37, SLC29A2, SLC35A1, SLC35B4, SLC35D4, SLC37A1, SLC44A2, SLC52A3, SLC7A8,
SLIT2, SMAD3, SMAD9, SMPDL3B, SNAI2, SNORA67, SNRPD1, SNX7, SOAT1, SOCS3, SORL1, SOX13, SPAG9, SPARC, SPATA20, SPATA2L, SPATS2L, SPDEF, SPDL1, SPINT1, SPINT2, SPOPL, SPRY2, SPTBN1, SPTBN2,
SPTLC2, SRGN, SRPX, SSBP2, SSH3, SSR4, ST14, ST3GAL6, ST6GALNAC2, STAMBPL1, STARD10, STIL, STK10, STK17A, STRADB, STX2, SUCO, SULT2B1, SUOX, SUSD6, SV2A, SYCP2, SYDE1, SYMPK, SYNE4,
SYNGR1, SYNGR2, SYT7, SYTL1, TADA2B, TAP2, TBC1D1, TBC1D30, TC2N, TCEAL9, TEAD1, TENT5C, TFF1, TFF3, TFPI, TGFB1, TGFB1I1, TGFB2, TGFBI, TGFBR2, TIMP1, TIMP2, TJP3, TLCD3A, TLE3,
TM7SF2, TMBIM4, TMBIM6, TMC4, TMED3, TMEM125, TMEM134, TMEM158, TMEM183A, TMEM191A, TMEM229B, TMEM245, TMEM268, TMEM41A, TMEM45B, TMEM79, TMPRSS13, TMPRSS2, TMT1A, TNFAIP3, TNFRSF10D, TNK2, TOB1, TOP6BL, TOX,
TOX2, TOX3, TP53TG1, TPD52L1, TPM1, TRAF3, TRAF4, TRAM2, TRAPPC6A, TRIB3, TRIL, TRIM3, TRIO, TRNP1, TRPM4, TRPS1, TSC22D3, TSPAN1, TSPAN13, TSTD1, TTC39A, TTC9, TTL, TUBB, TUBB6,
TUFT1, TWIST2, TWSG1, TYMS, UBASH3B, UBE2G1, UBLCP1, UBQLN4, ULK1, ULK3, UPP1, USP18, VAV3, VCL, VIM, VIPR1, VPS45, VPS54, VRK3, WASHC4, WFS1, WIPF1, WLS, WNT5B, WRAP53,
WWTR1, XBP1, ZBED11, ZBTB42, ZBTB7B, ZC3H12C, ZCCHC24, ZCCHC8, ZDHHC2, ZEB1, ZFTRAF1, ZG16B, ZHX2, ZIC2, ZKSCAN1, ZNF165, ZNF24, ZNF385A, ZNF467, ZNF74, ZXDC, ZYG11B
